# glucuronylgalactosylproteoglycan 4-beta-N-acetylgalactosaminyltransferase activity

Organism: Xenopus laevis
Source: Gene Ontology annotations
Aspect: molecular function
Evidence codes: IEA electronic annotation

Catalysis of the reaction: D-glucuronyl-1,3-beta-D-galactosylproteoglycan + UDP-N-acetylgalactosamine = N-acetyl-D-galactosaminyl-1,4-beta-D-glucuronyl-1,3-beta-D-galactosylproteoglycan + UDP.

Genes annotated directly (3):
- csgalnact2.L (chondroitin sulfate N-acetylgalactosaminyltransferase 2 L homeolog): enables, IEA
- csgalnact1.L (chondroitin sulfate N-acetylgalactosaminyltransferase 1 L homeolog): enables, IEA
- csgalnact1.S (chondroitin sulfate N-acetylgalactosaminyltransferase 1 S homeolog): enables, IEA

Identifier: GO:0047237
Synonyms: glucuronylgalactosylproteoglycan beta-1,4-N-acetylgalactosaminyltransferase activity; N-acetylgalactosaminyltransferase I activity
Parent terms: is a acetylgalactosaminyltransferase activity
